# negative regulation of leukocyte adhesion to vascular endothelial cell

Organism: Homo sapiens
Source: Gene Ontology annotations
Aspect: biological process
Evidence codes: IDA direct assay; IGI genetic interaction

Any process that stops, prevents or reduces the frequency, rate or extent of leukocyte adhesion to vascular endothelial cell.

Genes annotated directly (8):
- MIRLET7E (microRNA let-7e): acts upstream of or within, IGI with RNAcentral:URS00005A4DCF_9606, IL6 (occurs in monocyte; occurs in endothelial cell of umbilical vein) PMID:30670152
- MIR146A (microRNA 146a): acts upstream of, IDA (occurs in brain microvascular endothelial cell; part of cellular response to cytokine stimulus) PMID:25515214
- MIRLET7G (microRNA let-7g): involved in, IDA PMID:24291274
- MIR141 (microRNA 141): involved in, IDA (occurs in endothelial cell of umbilical vein; part of cellular response to tumor necrosis factor) PMID:26371161
- MIR31 (microRNA 31): involved in, IDA (part of cellular response to tumor necrosis factor) PMID:19949084
- MIR125A (microRNA 125a): acts upstream of or within, IGI with RNAcentral:URS000000B1C9_9606, IL6 (occurs in monocyte; occurs in endothelial cell of umbilical vein) PMID:30670152
- MIR222 (microRNA 222): involved in, IGI with RNAcentral:URS0000170CF4_9606 PMID:21310411
- MIR221 (microRNA 221): involved in, IGI with RNAcentral:URS00002C6949_9606 PMID:21310411

Complexes and other annotated entities (2):
- hsa-miR-155-5p: involved in, IDA PMID:21310411
- microRNA miR-17: involved in, IDA (part of cellular response to tumor necrosis factor) PMID:19949084

Further genes annotated to more specific terms (5):
CCL21, CCL25, KLF4, CCL28, CXCL12

Identifier: GO:1904995
Synonyms: down regulation of leukocyte adhesion to vascular endothelial cell; down-regulation of leukocyte adhesion to vascular endothelial cell; downregulation of leukocyte adhesion to vascular endothelial cell
Parent terms: is a negative regulation of leukocyte cell-cell adhesion; is a regulation of leukocyte adhesion to vascular endothelial cell
Regulates: negatively regulates leukocyte adhesion to vascular endothelial cell
Child terms with annotated genes: negative regulation of leukocyte tethering or rolling (4); negative regulation of leukocyte adhesion to arterial endothelial cell (1)
